Organism: Mus musculus
Source: Enrichr library KEGG 2019 Mouse
Set type: genes taking part in a curated pathway
Resource: https://www.kegg.jp/

Genes (53):
- Ndst2 (N-deacetylase/N-sulfotransferase (heparan glucosaminyl) 2)
- B4galt1 (UDP-Gal:betaGlcNAc beta 1,4- galactosyltransferase, polypeptide 1)
- B3galt6 (UDP-Gal:betaGal beta 1,3-galactosyltransferase, polypeptide 6)
- Chst12 (carbohydrate sulfotransferase 12)
- Hs2st1 (heparan sulfate 2-O-sulfotransferase 1)
- Xylt2 (xylosyltransferase II)
- Hs3st3b1 (heparan sulfate (glucosamine) 3-O-sulfotransferase 3B1)
- Hs6st3 (heparan sulfate 6-O-sulfotransferase 3)
- Chst11 (carbohydrate sulfotransferase 11)
- Extl1 (exostosin-like glycosyltransferase 1)
- B4galt2 (UDP-Gal:betaGlcNAc beta 1,4- galactosyltransferase, polypeptide 2)
- B4galt4 (UDP-Gal:betaGlcNAc beta 1,4-galactosyltransferase, polypeptide 4)
- B4galt7 (beta-1,4-galactosyltransferase 7)
- Chsy1 (chondroitin sulfate synthase 1)
- Chst7 (carbohydrate sulfotransferase 7)
- Ndst3 (N-deacetylase/N-sulfotransferase (heparan glucosaminyl) 3)
- St3gal1 (ST3 beta-galactoside alpha-2,3-sialyltransferase 1)
- Hs3st2 (heparan sulfate (glucosamine) 3-O-sulfotransferase 2)
- St3gal2 (ST3 beta-galactoside alpha-2,3-sialyltransferase 2)
- Chpf (chondroitin polymerizing factor)
- B4galt3 (UDP-Gal:betaGlcNAc beta 1,4-galactosyltransferase, polypeptide 3)
- Chst13 (carbohydrate sulfotransferase 13)
- B3gat3 (beta-1,3-glucuronyltransferase 3)
- Ext1 (exostosin glycosyltransferase 1)
- Chst15 (carbohydrate sulfotransferase 15)
- Chpf2 (chondroitin polymerizing factor 2)
- Csgalnact2 (chondroitin sulfate N-acetylgalactosaminyltransferase 2)
- Chst14 (carbohydrate sulfotransferase 14)
- Xylt1 (xylosyltransferase 1)
- Ndst4 (N-deacetylase/N-sulfotransferase (heparin glucosaminyl) 4)
- Hs6st2 (heparan sulfate 6-O-sulfotransferase 2)
- Chst4 (carbohydrate sulfotransferase 4)
- Hs3st5 (heparan sulfate (glucosamine) 3-O-sulfotransferase 5)
- Csgalnact1 (chondroitin sulfate N-acetylgalactosaminyltransferase 1)
- Ndst1 (N-deacetylase/N-sulfotransferase (heparan glucosaminyl) 1)
- Ext2 (exostosin glycosyltransferase 2)
- Hs3st3a1 (heparan sulfate (glucosamine) 3-O-sulfotransferase 3A1)
- B3gnt2 (UDP-GlcNAc:betaGal beta-1,3-N-acetylglucosaminyltransferase 2)
- Extl2 (exostosin-like glycosyltransferase 2)
- Chst2 (carbohydrate sulfotransferase 2)
- Fut8 (fucosyltransferase 8)
- B3gnt7 (UDP-GlcNAc:betaGal beta-1,3-N-acetylglucosaminyltransferase 7)
- St3gal3 (ST3 beta-galactoside alpha-2,3-sialyltransferase 3)
- Hs3st1 (heparan sulfate (glucosamine) 3-O-sulfotransferase 1)
- Glce (glucuronyl C5-epimerase)
- Chst1 (carbohydrate sulfotransferase 1)
- Chst3 (carbohydrate sulfotransferase 3)
- Dse (dermatan sulfate epimerase)
- Hs6st1 (heparan sulfate 6-O-sulfotransferase 1)
- Chsy3 (chondroitin sulfate synthase 3)
- Ust (uronyl-2-sulfotransferase)
- Extl3 (exostosin-like glycosyltransferase 3)
- Chst5 (carbohydrate sulfotransferase 5)

Set: Glycosaminoglycan biosynthesis
